Relations of Saccharomyces cerevisiae TMA7 in curated interaction databases, through Pathway Commons

TMA7 interacts with GUK1 (IntAct) [PMID 16554755]; NAB2 (BioGRID) [PMID 19840948]; RPF2 (IntAct/BioGRID) [PMID 21926967]; SLF1 (BioGRID) [PMID 22271760].